Structure: ABarpapaa
Species: Caenorhabditis elegans
Database: Alliance of Genome Resources curated wild-type expression
Description: embryonic cell
Identifier: WBbt:0006385
Parent terms: is a embryonic cell

Genes expressed here (3):
- egl-18 (Putative transcription factor egl-18): (Nematoda Life Stage, in situ reporter) PMID:11532911
- elt-6 (Transcription factor elt-6): (Nematoda Life Stage, in situ reporter) PMID:11532911
- hlh-2 (Helix-loop-helix protein hlh-2): (Nematoda Life Stage, immunohistochemistry) PMID:9187144
